Organism: Homo sapiens
Source: Enrichr library Jensen TISSUES
Set type: genes or proteins expressed in a tissue or cell type
Resource: http://tissues.jensenlab.org/

Genes (437):
INS, ZNF34, HPGDS, PIAS1, SWI5, GFI1, YIPF6, ZFP1, SUMO1, KLF6, FSBP, SF3A2, GLI2, NEIL1, HIVEP1, RNF13, SNAI2, ZKSCAN1, NT5DC3, ZBTB14, CTCF, SIAH2, NEDD8, PML, KLF3,
RUNX1, ING2, OVOL2, IGF2, FAAP100, PCGF6, ZFAND5, ZNF462, ZNF169, YY2, ZBTB35, ZNF30, ZNF496, LNX1, ZNF708, EGR1, KLHL31, OSR1, KLF2, ZFY, ZXDA, SKP1, KCTD7, GATA1, KLF9,
JADE1, ZNF638, OSR2, KLF13, PRDM1, ZNF224, TRIM31, PHF11, UBE2L3, RNF19A, UBE2S, ZNF346, TRIM21, EBF1, ZNRF1, CCR5, PHF8, KLF5, ZXDC, ZNF587, PHF3, CASZ1, SMARCA1, ZC3H12A, RING1,
SRY, ZBTB7B, CTCFL, ZDHHC3, ZNF763, BBOX1, ZNF629, SNAI3, CUL2, ATP8B1, ZFAND6, XPA, ZNF711, PLAG1, CAMP, ZBTB32, NCOR2, PHF20, RNF38, EGR3, ESR1, SP100, SNAI1, ZNF639, CBL,
RBCK1, KLF15, FAAP20, ZNF350, CHD3, BCL6, ZIC3, PEX14, TRIM17, ZNF76, RARA, TAB2, TWIST1, CHFR, ZIC2, HYMAI, ZNF503, RNF31, KAT5, PLAGL1, ZNF41, SIAH1, RNF8, ZKSCAN7, ZNF239,
ZNF367, GFI1B, ZNF212, ZNF292, ZNF674, ZFP82, UBE2G2, PEX13, ZNF266, IKZF1, NOTCH1, TAF3, MZF1, ZFP36L1, TCEA3, RNF11, RTN4, ZEB2, ZFP36, POGZ, DEAF1, PEX5, KRABD4, USP7, CGRRF1,
GATA6, RPS27, PLP1, RBX1, UBE2D3, RCHY1, ZBTB7A, BPTF, MYC, ZNF263, LYAR, TRIM27, MBNL1, HLTF, PRKN, ZFR, ZNF202, ZNF3, CUL1, ZNF436, JADE3, ZNF382, ZNF75D, REST, UHRF2,
RNF20, CDH1, ELOB, SYVN1, KLF10, INSM1, ZNF23, AR, AEBP2, APLF, KLF1, NUP153, BCL11B, RNF43, RNF7, CD4, ZFHX3, ZNF33B, PRDM2, RNF40, MYT1L, SP1, KLHL2, ZNF407, MLLT6,
KLF4, UBE2L6, ZNF473, GATA5, ZNF501, RNF114, NAB2, CDC34, CTNNB1, PIAS4, BARD1, PEX12, GTF2B, ZNF148, ZFP37, EGF, ARIH2, ATMIN, PRDM9, ZIC4, KAT7, SNCA, TRIM54, CNBP, SHH,
ARFGAP1, ZMAT3, SP7, EGR4, RBAK, MORC2, PEX10, KDM1A, ANAPC11, PEX2, ZNF33A, ZFAND1, YY1, TP53, ZIC5, HDAC1, ZIC1, VPS4B, TRAF1, CHAMP1, FSD1, ZMYM2, RAD18, PIAS2, ZNF318,
TIMM10, ZNF7, ZNF589, SUPT4H1, ZMYND8, BAZ1B, ZNF12, WT1, ZRANB2, ELOC, NCOR1, ZFPM2, UBE2K, YIF1B, UBE2E2, ZNF24, YIPF7, ZNF146, YIPF3, BNC1, RNF168, EEA1, HTN3, ZNF22, BCL11A,
IKBKG, BMI1, ZNF2, ZRANB1, LGALS4, EIF2S2, ZKSCAN5, SMARCA4, ZSCAN21, MDM4, NIT2, RNF113A, RNF2, ZNF667, ZNF44, ZNF268, ATRX, BRCA1, RNF126, LTA4H, PHF6, YIPF5, CFAP20, UBD, ING4,
RNF121, EGLN1, ZNF182, RAG1, UBE2I, RUNX1T1, FEZF2, VEZF1, ZBTB38, ZNF140, ING1, TRIM25, DPF3, PJA1, TRAF3, CBX5, TRIM28, SLCO2A1, GLI3, ZBTB48, SETDB1, ZKSCAN3, ZNF37A, MEAF6, PLAGL2,
ZC3H14, MAZ, YIF1A, MSL2, NPLOC4, YIPF2, ZEB1, ZFP57, ZNF181, RBM22, SMARCA2, HNF1A, ZNF10, HIC1, ZNF300, TRIM24, UBE2D2, ZNF384, ING3, GATA3, ZNF165, RBBP6, ZNF81, GLI1, ZNF569,
ZNF274, SALL4, KDM2A, PLAT, ZNF45, ZNF25, PCGF1, KLF11, CTBP1, MECOM, E7EV44, PATZ1, UBE2N, RANBP2, UBE2D1, IKZF3, ZNF423, PCGF2, PRODH, EP300, TGFB1, ZBTB20, MYT1, 5S, RCOR1,
RNF41, ZBTB16, ZFPM1, ZNF43, GTF3A, TAX1BP1, RABGEF1, TRAT1, ZNF91, SF3A3, GLIS3, TRAF6, ZNF35, MTF1, WIZ, ING5, ZFP36L2, TRIM63, BRPF1, TCEA2, ZNF189, YIPF1, APTX, TRPS1, BRD1,
HIVEP2, ZFX, SALL1, ZNF133, RREB1, ZNF18, RNF4, NKX2-5, UBE2E1, SNRPC, GATA4, ZNF804A, CDKN1A, JAZF1, ZNF195, YIPF4, LSM11, ZBTB18, MBNL3, ZNF302, RLIM, GATA2, ZNF74, EGLN2, PHF23,
ZFAT, CREBBP, ZNF16, ZNF143, ZFHX4, MDM2, EGR2, F2, IL17C, TAF15, ZSCAN1, KAT6A

Gene list: Finger
